# positive regulation of rna biosynthetic process

Organism: Homo sapiens
Source: Harmonizome dataset GO Biological Process Annotations
Set type: biological process
Association: gene-biological process associations from curated gene annotations
Measurement: association by literature curation

Any process that activates or increases the frequency, rate or extent of RNA biosynthetic process. (Gene Ontology, GO_1902680)

Genes (1240):
AAMDC, AATF, ABHD14B, ABLIM1, ABLIM2, ABLIM3, ABRA, ACVR1, ACVR1B, ACVRL1, ADCYAP1, ADIRF, ADRB2, AFAP1L2, AFF1, AGO1, AGO2, AGRN, AGT, AGTR2, AHI1, AHR, AHRR, AICDA, AIRE,
AKIRIN2, AKNA, AKT1, ALX1, ALX4, ALYREF, ANKAR, ANKRD1, ANKRD49, APBB1, APOBEC1, APP, AR, ARF4, ARHGEF11, ARHGEF2, ARID1A, ARID1B, ARID3A, ARID3B, ARID3C, ARID4A, ARID4B, ARID5A, ARMCX3,
ARNT, ARNT2, ARRB1, ASCL1, ASF1A, ASH1L, ASH2L, ASXL1, ASXL2, ATAD2, ATAD2B, ATF1, ATF2, ATF3, ATF4, ATF5, ATF6, ATF6B, ATF7IP, ATMIN, ATOH1, ATRX, ATXN1, ATXN7, ATXN7L3,
AXIN1, BACH1, BAMBI, BARHL1, BARHL2, BARX2, BAZ1B, BCAS3, BCL10, BCL11B, BCL2L12, BCL3, BCL9, BCL9L, BCLAF1, BEX1, BHLHA15, BLM, BLOC1S2, BMAL1, BMAL2, BMP10, BMP15, BMP2, BMP3,
BMP4, BMP5, BMP6, BMP7, BMPR1A, BPTF, BRCA1, BRCA2, BRD4, BRD7, BRDT, BRPF1, BSX, BTG2, BTRC, CALCOCO1, CAMK1, CAMK4, CAMKK2, CAMTA2, CAND1, CAND2, CAPN3, CAPRIN2, CARF,
CASK, CAVIN4, CBFA2T2, CBFA2T3, CBFB, CCDC62, CCN1, CCNA2, CCNC, CCNE1, CCNH, CCNT1, CCNT2, CD28, CD38, CD3D, CD40, CD80, CD86, CDC73, CDH1, CDH13, CDK2, CDK5RAP2, CDK5RAP3,
CDK7, CDK8, CDK9, CDKN1C, CDKN2B, CDON, CDX1, CDX2, CDX4, CEBPA, CEBPB, CEBPD, CEBPE, CEBPG, CEBPZ, CELA1, CENPK, CEP290, CGA, CHD1, CHD6, CHD8, CHEK1, CHEK2, CHP2,
CHUK, CHURC1, CHURC1-FNTB, CIITA, CITED1, CITED2, CITED4, CKAP2, CLOCK, CNBP, CNOT7, COL1A1, COPS5, CREB1, CREB3, CREB3L1, CREB3L2, CREB3L3, CREB3L4, CREB5, CREBBP, CREBL2, CREM, CRIPTO, CRLF3,
CRTC1, CRTC2, CRTC3, CRX, CSF3, CSRNP1, CSRNP2, CSRNP3, CSRP3, CTBP2, CTCF, CTCFL, CTDP1, CTNNB1, CTR9, CUX1, CXCL10, CXXC1, CYTL1, DAB2, DAB2IP, DBP, DCAF6, DDIT3, DDN,
DDX17, DDX39B, DDX3X, DDX41, DDX5, DEAF1, DHX33, DHX36, DLL1, DLX2, DLX3, DLX5, DMRT1, DNAJC2, DNM2, DRD2, DRD3, DVL1, DVL2, DVL3, DYRK1B, E2F1, E2F3, E2F4, E2F5,
E2F7, E2F8, EAF2, EAPP, EBF1, EBF2, EBF3, EDF1, EDN1, EGF, EGFR, EGR1, EGR2, EHF, EIF2A, EIF2AK3, ELF1, ELF2, ELF3, ELF4, ELF5, ELK1, ELK3, ELL, ELL3,
ELOA, ELOB, ELOC, EN1, EN2, ENY2, EOMES, EP300, EPAS1, EPC1, EPCAM, EPO, ERBB2, ERBB4, ERCC2, ERCC3, ERCC6, ESR1, ESRRA, ESRRB, ESRRG, ETS1, ETS2, ETV1, ETV2,
ETV4, ETV5, ETV6, EVX1, EYA1, F2R, F2RL1, FADD, FAM170A, FBXW11, FEV, FEZF1, FEZF2, FGF1, FGF10, FGF2, FGF23, FGF4, FGFR2, FHL2, FHL5, FHOD1, FLCN, FLI1, FOS,
FOSL1, FOXA1, FOXA2, FOXA3, FOXC1, FOXC2, FOXD1, FOXD3, FOXE1, FOXF1, FOXF2, FOXH1, FOXI1, FOXJ1, FOXJ2, FOXK1, FOXK2, FOXL2, FOXM1, FOXN4, FOXO1, FOXO3, FOXO4, FOXP3, FSHB,
FSTL3, FUBP1, FUBP3, FZD1, FZD2, FZD4, FZD5, FZD7, FZD8, GABPA, GABPB1, GABPB2, GAL, GALR1, GALR2, GALR3, GATA1, GATA2, GATA3, GATA4, GATA5, GATA6, GCG, GCM1, GDF2,
GDF6, GDF7, GDNF, GLI1, GLI2, GLI3, GLIS1, GLIS2, GLIS3, GLMP, GNL3, GPBP1, GPBP1L1, GPER1, GREM1, GRHL1, GRHL2, GRHL3, GRIN1, GRIP1, GSK3A, GSK3B, GSX1, GTF2A2, GTF2F1,
GTF2F2, GTF2H1, GTF2H3, GTF2H4, H2AZ1, HAND1, HAND2, HAS3, HAX1, HCFC1, HDAC1, HDAC2, HDAC3, HDAC4, HDAC5, HDGFL1, HEATR1, HELT, HELZ2, HES1, HES3, HES5, HEXB, HEY1, HEY2,
HEYL, HGF, HHEX, HIF1A, HINFP, HIPK2, HIVEP3, HJV, HMBOX1, HMGA1, HMGA2, HMGB1, HMGB2, HMGN1, HMGN5, HNF1A, HNF1B, HNF4A, HNF4G, HNRNPAB, HNRNPD, HNRNPK, HOXA1, HOXA10, HOXA11,
HOXA13, HOXA2, HOXA5, HOXA7, HOXB1, HOXB4, HOXB5, HOXB9, HOXC11, HOXC13, HOXD10, HOXD13, HOXD8, HOXD9, HPN, HRAS, HSF1, HSF2, HSF4, HSPA5, HYAL2, ICE1, ICE2, ID2, ID4,
IFI16, IFNB1, IFNG, IFNL1, IFT74, IGBP1, IGF1, IGF2, IHH, IKBKB, IKBKG, IKZF1, IKZF2, IKZF4, IL10, IL11, IL17A, IL17F, IL1A, IL1B, IL2, IL23A, IL25, IL26, IL31RA,
IL33, IL4, IL5, IL6, ILF2, ILF3, ILK, ING1, ING2, ING5, INHBA, INO80, INPP5K, INSIG1, INSIG2, IRAK1, IRF1, IRF2, IRF2BPL, IRF4, IRF5, IRF6, IRF7, IRF8, ISL1,
ITGA6, ITGA8, ITGB1BP1, JADE1, JAG1, JAK2, JAK3, JUN, JUNB, JUND, JUP, KAT2A, KAT2B, KAT5, KAT6A, KAT6B, KAT8, KDM1A, KDM3A, KDM5A, KDM6B, KDM7A, KDM8, KLF1, KLF12,
KLF13, KLF15, KLF2, KLF4, KLF5, KLF6, KLF7, KMT2A, KMT2B, KMT2D, KMT2E, KPNA6, LBH, LDB1, LDB2, LEF1, LEO1, LGR4, LHX1, LHX2, LHX3, LHX5, LIF, LILRB1, LMO1,
LMO2, LMO4, LMX1B, LPIN1, LPIN2, LPIN3, LRP5, LRP6, LUM, LYL1, MAD2L2, MAF, MAFA, MAFB, MAGED1, MAML1, MAML2, MAML3, MAMSTR, MAP2K1, MAP2K3, MAP2K5, MAP3K2, MAPK1, MAPK14,
MAPK3, MAPK7, MAPK9, MAPRE3, MAVS, MAZ, MBTPS2, MC1R, MCF2L, MCIDAS, MDFIC, MDK, MECOM, MECP2, MED1, MED10, MED12, MED12L, MED13, MED14, MED16, MED17, MED21, MED24, MED25,
MED30, MED4, MED6, MEF2A, MEF2C, MEF2D, MEIS1, MEIS2, MEIS3, MEN1, MEOX1, MEOX2, MESP1, MESP2, MET, MICAL2, MITF, MIXL1, MKX, MLLT10, MLLT11, MLXIPL, MMS19, MNAT1, MORF4L2,
MOSPD1, MRPL12, MRTFA, MRTFB, MSGN1, MSTN, MSX1, MT3, MTA2, MTF1, MTF2, MTOR, MUC1, MYB, MYBL1, MYBL2, MYC, MYCN, MYDGF, MYF5, MYF6, MYO6, MYOCD, MYOD1, MYOG,
MYRF, MYSM1, MZF1, NAA15, NAA16, NAMPT, NANOG, NAT14, NCBP1, NCBP2, NCK1, NCK2, NCOA1, NCOA2, NCOA3, NCOA4, NCOA6, NCOA7, NDP, NEK4, NELFA, NELFB, NELFCD, NELFE, NEUROD1,
NEUROD2, NEUROD6, NEUROG1, NEUROG2, NEUROG3, NFAT5, NFATC1, NFATC2, NFATC2IP, NFATC3, NFATC4, NFE2, NFE2L1, NFE2L2, NFIA, NFIB, NFIC, NFIX, NFKB1, NFKB2, NFKBIA, NFYA, NFYB, NFYC, NHLH1,
NHLH2, NIF3L1, NIPBL, NKX2-1, NKX2-2, NKX2-3, NKX2-5, NKX2-8, NKX3-1, NKX6-1, NLRC5, NOBOX, NOD2, NODAL, NOG, NOL11, NOS1, NOTCH1, NOTCH4, NPAS2, NPAS3, NPAS4, NPAT, NPNT, NR1D1,
NR1D2, NR1H2, NR1H3, NR1H4, NR1I2, NR1I3, NR2C2, NR2E1, NR2E3, NR2F1, NR2F2, NR3C1, NR4A1, NR4A2, NR4A3, NR5A1, NR5A2, NR6A1, NRF1, NRIP1, NRL, NSD1, NTF3, NUCLEOLIN, NUFIP1,
NUP62, OGT, ONECUT1, ONECUT2, ONECUT3, OSM, OSR1, OSR2, OTX1, OTX2, OVOL2, P2RY1, PADI2, PAF1, PARK7, PARP1, PATZ1, PAX1, PAX2, PAX3, PAX5, PAX6, PAX7, PAX8, PAX9,
PAXBP1, PAXIP1, PBX1, PBX2, PBX4, PCBD1, PCBD2, PCID2, PDGFB, PDX1, PELP1, PER1, PF4, PFN1, PGR, PHB1, PHF2, PHF5A, PHF8, PHIP, PHOX2A, PHOX2B, PIAS1, PIAS2, PICALM,
PID1, PIK3R1, PIK3R2, PIM2, PITX1, PITX2, PITX3, PKD1, PKD2, PKNOX1, PLA2G1B, PLAC8, PLAG1, PLAGL1, PLAGL2, PLCB1, PLSCR1, POLR2A, POLR2B, POLR2C, POLR2D, POLR2E, POLR2F, POLR2G, POLR2H,
POLR2I, POLR2J, POLR2K, POLR2L, POMC, POU1F1, POU2F1, POU2F2, POU2F3, POU3F1, POU3F2, POU3F3, POU4F1, POU4F2, POU4F3, POU5F1, PPARA, PPARD, PPARG, PPARGC1A, PPARGC1B, PPM1A, PPP1R12A, PPP1R15A, PPP3CA,
PPP3CB, PPP3R1, PPRC1, PRDM16, PRDM9, PRKD1, PRKD2, PRKDC, PRKN, PRMT2, PROP1, PROX1, PRPF6, PSEN1, PSMC5, PSMD9, PSRC1, PTF1A, PTGES2, PTH, PUS1, PYGO1, RAI1, RAN, RARA,
RARB, RARG, RASL11A, RAX, RB1, RBL1, RBM15, RBMX, RBMXL1, RBPJ, RBPJL, REL, RELA, RELB, REST, RET, RFC1, RFX3, RFX4, RFX6, RFXANK, RFXAP, RGCC, RGMB, RHOG,
RHOQ, RIGI, RIPK1, RIPK2, RLF, RNASEL, RNF10, RNF111, RNF14, RNF187, RNF20, RNF4, RNF6, ROR2, RORA, RORC, RPRD1B, RPS27A, RPS6KA1, RPS6KA3, RPS6KA4, RPS6KA5, RPTOR, RREB1, RRN3,
RSF1, RTF1, RTRAF, RUNX1, RUNX2, RUVBL2, RXRA, RXRB, RXRG, S1PR1, SAFB, SALL1, SALL4, SATB2, SBNO2, SCAP, SCX, SEC14L2, SENP1, SENP2, SERPINE1, SERPINF2, SERTAD1, SERTAD2, SERTAD3,
SETD3, SETSIP, SETX, SFRP1, SFRP2, SHH, SHOX2, SIN3A, SIRT1, SIRT2, SIRT7, SIX1, SIX2, SIX3, SIX4, SIX6, SKAP1, SKI, SKIC8, SLC11A1, SLC30A9, SLC40A1, SLC9A1, SMAD1, SMAD2,
SMAD3, SMAD4, SMAD5, SMAD7, SMAD9, SMARCA1, SMARCA2, SMARCA4, SMARCAD1, SMARCB1, SMARCC1, SMARCC2, SMARCD1, SMARCD3, SMO, SMYD3, SNAI1, SNW1, SOHLH1, SOST, SOX10, SOX11, SOX12, SOX15, SOX17,
SOX18, SOX2, SOX4, SOX5, SOX6, SOX7, SOX8, SOX9, SP1, SP100, SP3, SP7, SPAG8, SPDEF, SPEN, SPI1, SPIC, SQSTM1, SRC, SREBF1, SREBF2, SRF, SRY, SS18, SS18L1,
SSBP3, SSRP1, STAT1, STAT3, STAT4, STAT5A, STAT5B, STAT6, STING1, STK16, SUB1, SUPT16H, SUPT3H, SUPT4H1, SUPT5H, SUPT6H, TADA3, TAF1, TAF11, TAF15, TAF1L, TAF2, TAF4, TAF7, TAF8,
TAF9, TAL1, TARDBP, TASP1, TBK1, TBL1X, TBL1XR1, TBP, TBR1, TBX1, TBX19, TBX20, TBX21, TBX3, TBX5, TBX6, TBXT, TCEA1, TCEA2, TCF12, TCF21, TCF3, TCF4, TCF7L1, TCF7L2,
TEAD2, TEAD3, TEF, TERT, TESC, TET1, TET2, TET3, TFAM, TFAP2A, TFAP2B, TFAP2C, TFAP2D, TFAP2E, TFAP4, TFB2M, TFDP1, TFDP2, TFE3, TFEB, TGFB1, TGFB1I1, TGFB3, TGFBR1, THOC1,
THOC5, THRA, THRAP3, THRB, TLR2, TLR3, TLR4, TLR9, TLX1, TNF, TNFRSF1A, TNFSF11, TNFSF8, TNIP1, TNIP2, TNKS, TNNI2, TOP2A, TOPORS, TOX3, TP53, TP53BP1, TP53INP1, TP53INP2, TP63,
TP73, TRAF6, TRERF1, TRIAP1, TRIM16, TRIM24, TRIM28, TRIP4, TSC2, TTC5, TWIST1, TXK, UBA52, UBB, UBC, UBE3A, UBTF, UHRF1, USF1, USF2, USP16, USP21, USP22, UTF1, UTP15,
VDR, VEGFA, VGLL2, VHL, VSX2, WAC, WBP2, WDR5, WNT1, WNT10B, WNT11, WNT2, WNT3A, WNT4, WNT5A, WNT6, WNT7A, WT1, WWOX, WWTR1, XBP1, XRCC6, YAF2, YAP1, YBX1,
YEATS4, YWHAH, ZBED3, ZBTB16, ZBTB17, ZBTB38, ZC3H8, ZEB1, ZEB2, ZFAT, ZFP90, ZFPM1, ZFPM2, ZIC1, ZIC2, ZIC3, ZKSCAN3, ZMIZ1, ZMIZ2, ZNF148, ZNF268, ZNF281, ZNF287, ZNF292, ZNF326,
ZNF384, ZNF398, ZNF423, ZNF462, ZNF496, ZNF516, ZNF639, ZNF711, ZNF746, ZNF750, ZP3, ZPR1, ZSCAN21, ZXDA, ZXDC

Link: http://amigo.geneontology.org/amigo/term/GO:1902680
